Set: Transcription regulator SCAN
Species: Homo sapiens
Database: Harmonizome dataset InterPro Predicted Protein Domain Annotations
Link: https://www.ebi.ac.uk/interpro/entry/IPR003309
Set type: protein domain
Association: protein-protein domain associations by sequence similarity to domain signatures
Measurement: association by computational motif search

Genes (55):
- MZF1 (myeloid zinc finger 1)
- PEG3 (paternally expressed 3)
- PGBD1 (piggyBac transposable element derived 1)
- SCAND1 (SCAN domain containing 1)
- SCAND3 (SCAN domain containing 3)
- ZFP69B (ZFP69 zinc finger protein B)
- ZKSCAN1 (zinc finger with KRAB and SCAN domains 1)
- ZKSCAN2 (zinc finger with KRAB and SCAN domains 2)
- ZKSCAN3 (zinc finger with KRAB and SCAN domains 3)
- ZKSCAN4 (zinc finger with KRAB and SCAN domains 4)
- ZKSCAN5 (zinc finger with KRAB and SCAN domains 5)
- ZKSCAN7 (zinc finger with KRAB and SCAN domains 7)
- ZKSCAN8 (zinc finger with KRAB and SCAN domains 8)
- ZNF165 (zinc finger protein 165)
- ZNF174 (zinc finger protein 174)
- ZNF18 (zinc finger protein 18)
- ZNF197 (zinc finger protein 197)
- ZNF202 (zinc finger protein 202)
- ZNF213 (zinc finger protein 213)
- ZNF215 (zinc finger protein 215)
- ZNF232 (zinc finger protein 232)
- ZNF24 (zinc finger protein 24)
- ZNF263 (zinc finger protein 263)
- ZNF274 (zinc finger protein 274)
- ZNF287 (zinc finger protein 287)
- ZNF394 (zinc finger protein 394)
- ZNF396 (zinc finger protein 396)
- ZNF397 (zinc finger protein 397)
- ZNF444 (zinc finger protein 444)
- ZNF445 (zinc finger protein 445)
- ZNF446 (zinc finger protein 446)
- ZNF449 (zinc finger protein 449)
- ZNF483 (zinc finger protein 483)
- ZNF496 (zinc finger protein 496)
- ZNF500 (zinc finger protein 500)
- ZNF75D (zinc finger protein 75D)
- ZSCAN1 (zinc finger and SCAN domain containing 1)
- ZSCAN10 (zinc finger and SCAN domain containing 10)
- ZSCAN16 (zinc finger and SCAN domain containing 16)
- ZSCAN18 (zinc finger and SCAN domain containing 18)
- ZSCAN2 (zinc finger and SCAN domain containing 2)
- ZSCAN20 (zinc finger and SCAN domain containing 20)
- ZSCAN21 (zinc finger and SCAN domain containing 21)
- ZSCAN22 (zinc finger and SCAN domain containing 22)
- ZSCAN23 (zinc finger and SCAN domain containing 23)
- ZSCAN25 (zinc finger and SCAN domain containing 25)
- ZSCAN26 (zinc finger and SCAN domain containing 26)
- ZSCAN29 (zinc finger and SCAN domain containing 29)
- ZSCAN30 (zinc finger and SCAN domain containing 30)
- ZSCAN31 (zinc finger and SCAN domain containing 31)
- ZSCAN32 (zinc finger and SCAN domain containing 32)
- ZSCAN4 (zinc finger and SCAN domain containing 4)
- ZSCAN5A (zinc finger and SCAN domain containing 5A)
- ZSCAN5B (zinc finger and SCAN domain containing 5B)
- ZSCAN9 (zinc finger and SCAN domain containing 9)
